# Neuron progenitor cell, Brain

Organism: Mus musculus
Source: CellMarker 2.0
Tissue: Brain
Condition: normal

Marker genes (1):
- Dcx (doublecortin): experiment (PMID 34488832)

Papers: APOΕ4 lowers energy expenditure in females and impairs glucose oxidation by increasing flux through aerobic glycolysis. Molecular neurodegeneration 2021 (PMID 34488832)
